Organism: Homo sapiens
Source: Harmonizome dataset HuGE Navigator Gene-Phenotype Associations
Set type: phenotype
Association: gene-phenotype associations by automated GWAS curation
Measurement: genetic association by text-mining

Genes (21):
- HBB (hemoglobin subunit beta)
- MTHFR (methylenetetrahydrofolate reductase)
- TMPRSS6 (transmembrane serine protease 6)
- HBG2 (hemoglobin subunit gamma 2)
- HBA2 (hemoglobin subunit alpha 2)
- CD36 (CD36 molecule (CD36 blood group))
- HP (haptoglobin)
- HFE (homeostatic iron regulator)
- NOS3 (nitric oxide synthase 3)
- HBA1 (hemoglobin subunit alpha 1)
- UGT1A1 (UDP glucuronosyltransferase family 1 member A1)
- G6PD (glucose-6-phosphate dehydrogenase)
- HBS1L (HBS1 like translational GTPase)
- HLA-B (major histocompatibility complex, class I, B)
- TFR2 (transferrin receptor 2)
- VCAM1 (vascular cell adhesion molecule 1)
- MYB (MYB proto-oncogene, transcription factor)
- BCL11A (BCL11 transcription factor A)
- TNF (tumor necrosis factor)
- HLA-A (major histocompatibility complex, class I, A)
- ABO (ABO, alpha 1-3-N-acetylgalactosaminyltransferase and alpha 1-3-galactosyltransferase)

Set: alpha-Thalassemia
Alpha thalassemia is a thalassemia involving the genes HBA1and HBA2 hemoglobin genes. (Human Disease Ontology, DOID_1099)
